Organism: Gallus gallus
Source: Gene Ontology annotations
Aspect: biological process
Evidence codes: IBA biological aspect of ancestor; IEA electronic annotation

Genes annotated directly (3):
- HRASLS (HRAS like suppressor): involved in, IBA
- NAAA (N-acylethanolamine acid amidase): involved in, IEA
- NAPEPLD (N-acyl phosphatidylethanolamine phospholipase D): involved in, IBA; IEA

GO term: N-acylphosphatidylethanolamine metabolic process
The chemical reactions and pathways involving N-acylphosphatidylethanolamines. An N-acylphosphatidylethanolamine is a phosphatidylethanolamine substituted at nitrogen by an acyl group.
Identifier: GO:0070292
Synonyms: N-acylphosphatidylethanolamine metabolism; NAPE metabolic process; NAPE metabolism
Parent terms: is a phosphatidylethanolamine metabolic process
